Y-form DNA binding
Danio rerio, Gene Ontology annotations

Binding to a DNA segment shaped like a Y. This shape occurs when DNA contains a region of paired double-stranded DNA on one end and a region of unpaired DNA strands on the opposite end.

Identifier: GO:0000403
Synonyms: splayed Y-form DNA binding
Parent terms: is a DNA secondary structure binding
Aspect: molecular function
Evidence codes: IBA biological aspect of ancestor

Genes annotated directly (1):
- tipin (timeless interacting protein): enables, IBA
